# ZIK1 (zinc finger protein interacting with K protein 1)

Organism: Homo sapiens
Source: ChEA3 tissue library, breast
Content: genes co-expressed with the factor in samples of this tissue

Co-expressed genes (300):
ITK, WFDC1, RSL24D1P5, TTC16, SLC22A24, CICP8, OR4K1, AC139712.2, CTD-2355J17.2, RP3-380C13.2, U82671.8, SLC39A2, RP11-655M14.14, RP11-63E5.1, SIGLECL1, ASS1P11, RP11-622C24.1, RP11-572H4.1, RP11-114M5.3, RP11-413E6.2, CTC-457E21.7, OR52B3P, JKAMPP1, RP3-378P9.1, AC073143.1,
CTD-2057J6.1, ZNF123P, RP11-48B3.2, MTCO1P49, RP11-170N16.1, POU3F4, LDLRAD1, MTND2P7, RHOXF2B, TCEA1P1, AF241726.2, COPS5P1, OR2F2, RP11-434J24.2, GAL3ST3, RP11-14C10.2, RP11-678D18.1, CLDND2, RP11-577N1.2, RP11-12D5.2, RP11-366M4.17, NENFP1, PHB1P17, RP11-19P22.7, RPL35AP,
RP11-80I15.1, LLNLR-271C9.1, OR4A11P, RP11-123C5.5, ARL13A, HNRNPABP1, SOD1P2, ACTRT2, AC006133.7, TRPC5, RPS6P12, RP11-540B6.2, FAM90A8, ALPG, RP11-435F13.2, SNX29P1, IGHVII-65-1, PRDX3P1, RP11-79L9.2, RP11-598O8.1, PLCE1P1, TRAV17, FAM90A25P, OR1D2, ACOXL,
RP11-83M16.1, NPHS2, PYHIN5P, TEX38, TCP10L2, RP11-748L13.2, GAS2L1P2, DNAJB5, VSIG8, AVPR1B, RP3-378P9.2, CTC-360J11.4, PRSS54, ARIH2, SV2C, CH25H, AXDND1, OR55B1P, IGKV2D-19, FAM47DP, RP11-107P7.1, KCNJ13, EIF4A2P5, AC127383.1, FP325331.1,
ZNF80, ST13P12, RP11-823P9.3, TCP10L, NOA1, NPRL2, RP4-663N10.2, RP11-435I3.1, AZGP1P2, AC096579.13, FOXD4L3, KB-1683C8.1, RPL23AP34, RP11-486A14.1, STX8, TATDN2, RP11-1O7.1, SETP6, TBX20, TEX13C, KRTAP5-6, ST13P10, OR5W2, RP11-39H3.1, EPO,
CDC42P4, RP11-548K12.5, ZNF965P, NPIPA5, RPL7P46, SETP20, TRBV9, RP11-308D16.1, ZNF575, RP11-11M20.2, MRPS36P5, OLIG2, RP11-640I15.2, GAPDHP15, RP11-597A11.4, C16orf46, SMTNL2, OR56A5, RPS8P3, RPL35AP3, RP11-476I15.6, SLC5A9, RP11-66C24.1, RP11-456J20.2, AC005229.7,
RPL12P8, OR1J4, IGHVII-49-1, PTPRH, KRT82, RP11-142L1.3, CINP, CTC-303L1.1, OPN1MW, CH507-236L23.4, OR10A6, RPL21P6, RP11-180P8.5, PPP1R2P6, FUT2BP, RP11-218D6.3, RP11-120J4.1, PSMA2P1, PARP12, DPRXP4, PTPRO, ZSWIM5P2, KATNBL1P4, TMEM239, MRPL2P1,
RPLP1P6, CFAP73, RP11-114M5.1, GXYLT1P1, TTC29, ARID3C, CYCSP20, RP11-347H15.5, OR5G5P, FRG2, CNTN2, SYTL3, AC008427.2, KIAA2012, DIS3L2P1, RPL31P41, EEF1GP5, RP11-160C18.2, FAM90A28P, PRAMEF34P, SYNE1, PLCZ1, DIRC3, NFX1, OR10S1,
SLITRK1, CTC-471J1.10, RP11-93O14.1, CHD5, RP11-19H6.1, SLAMF7, CCNY, RP1-202I21.3, MS4A4E, RPL7L1P13, CFAP300, RP11-490K7.4, AC018463.5, TCEAL7, EXD1, ANKLE1, WBP11P1, RP4-612B18.1, STYXL2, TEKT3, BMS1P16, RP11-250H24.2, RP11-757O6.7, RPL35P5, RP11-822E23.5,
OR4C7P, GH2, MARK2P10, EMC9, BUB3P1, TRIM21, RP11-440I14.4, HUNK, IGKV1D-17, RP11-690C23.3, RP11-269M20.1, IGHVIII-26-1, CD180, MAGEB10, OR5H3P, DRC11L, CYP2W1, CD5, RP11-114H7.2, MBL1P, GAPDHP14, ZSCAN22, RDH8, MAP6, RPS6P25,
OLAH, PMCHL1, FMO11P, RPL8P2, HIGD1B, RP1-161C16.1, HCK, KRABD2, NPAP1, PTPN7, LEPROTL1, EDAR, CTC-235G5.2, RP11-114H24.2, RPEP1, CDRT15L2, RP11-690C23.5, IL36B, CLEC20A, RP11-339A7.1, NR5A2, KCNIP3, UBE2MP1, CTBP2P1, AC005086.1,
HOXD3, NF1P9, FBXL9P, ERMN, PRKN, CTD-2086L14.1, AC002519.6, THSD7A, URGCP-MRPS24, FBXO16, MRPL2, RP11-195C7.2, FIRRM, IGHVII-20-3, OR5M9, DRGX, CIBAR1P2, ZKSCAN7, FBXO43, CNR2, TPT1P6, KCNJ10, PRR23C, PCDHGB8P, FFAR1
